calcium activated phospholipid scrambling (GO:0061588)
Homo sapiens, miEAA, GO Annotations indirect mature

microRNAs (19):
hsa-miR-1343-3p, hsa-miR-150-5p, hsa-miR-186-3p, hsa-miR-1976, hsa-miR-4722-3p, hsa-miR-5089-5p, hsa-miR-5193, hsa-miR-619-5p, hsa-miR-6506-5p, hsa-miR-6507-3p, hsa-miR-660-3p, hsa-miR-6727-3p, hsa-miR-6742-3p, hsa-miR-6747-3p, hsa-miR-6778-3p, hsa-miR-6783-3p, hsa-miR-6838-3p, hsa-miR-6852-5p, hsa-miR-939-3p
